Gene set: apoptotic dna fragmentation
Species: Homo sapiens
Database: Harmonizome dataset GO Biological Process Annotations
Description: The cleavage of DNA during apoptosis, which usually occurs in two stages: cleavage into fragments of about 50 kbp followed by cleavage between nucleosomes to yield 200 bp fragments. (Gene Ontology, GO_0006309)
Link: http://amigo.geneontology.org/amigo/term/GO:0006309
Set type: biological process
Association: gene-biological process associations from curated gene annotations
Measurement: association by literature curation

Genes (17):
DICER1, HMGB1, DNASE1L3, DFFB, DNASE2B, KPNA1, CASP3, HMGB2, DNASE2, CECR2, AIFM1, ENDOG, KPNB1, DFFA, CYCS, H1-0, FOXL2
